Humanin family
Homo sapiens, Harmonizome dataset InterPro Predicted Protein Domain Annotations

Link: https://www.ebi.ac.uk/interpro/entry/IPR028139
Set type: protein domain
Association: protein-protein domain associations by sequence similarity to domain signatures
Measurement: association by computational motif search

Genes (10):
MTRNR2L7, MTRNR2L8, MTRNR2L2, MTRNR2L4, MTRNR2L6, MTRNR2L1, MTRNR2L9, MTRNR2L3, MTRNR2L10, MTRNR2L5
